# histone acetyltransferase complex (GO:0000123)

Organism: Mus musculus
Source: miEAA, GO Annotations indirect mature

microRNAs (30):
- mmu-miR-124-3p
- mmu-miR-1264-3p
- mmu-miR-128-3p
- mmu-miR-129-5p
- mmu-miR-132-3p
- mmu-miR-136-5p
- mmu-miR-149-5p
- mmu-miR-150-5p
- mmu-miR-15a-5p
- mmu-miR-17-5p
- mmu-miR-181a-5p
- mmu-miR-20a-5p
- mmu-miR-24-3p
- mmu-miR-26a-5p
- mmu-miR-3062-5p
- mmu-miR-335-3p
- mmu-miR-340-5p
- mmu-miR-344d-3p
- mmu-miR-344e-3p
- mmu-miR-34b-5p
- mmu-miR-410-3p
- mmu-miR-466b-3p
- mmu-miR-466c-3p
- mmu-miR-466p-3p
- mmu-miR-5098
- mmu-miR-5127
- mmu-miR-539-5p
- mmu-miR-590-3p
- mmu-miR-665-3p
- mmu-miR-694
